# Myogenic endothelial cell, Skeletal muscle

Organism: Homo sapiens
Source: CellMarker 2.0
Tissue: Skeletal muscle
Condition: normal

Marker genes (4):
- CD34 (CD34 molecule): experiment (PMID 25177794)
- CDH5 (cadherin 5): reported as CD144; experiment (PMID 25177794)
- NCAM1 (neural cell adhesion molecule 1): reported as CD56; experiment (PMID 25177794)
- PTPRC (protein tyrosine phosphatase receptor type C): reported as CD45; experiment (PMID 25177794)

Cell Ontology: CL:0000115
Papers: Isolation of blood-vessel-derived multipotent precursors from human skeletal muscle. Journal of visualized experiments : JoVE 2014 (PMID 25177794)
